# sebaceous gland neoplasm

Organism: Xenopus tropicalis
Source: Alliance of Genome Resources disease annotations
Evidence codes: IEA electronic annotation

New abnormal growth of tissue in the SEBACEOUS GLANDS.

Associated genes (1):
- cdkn1a (cyclin-dependent kinase inhibitor 1A): marker via orthology, IEA based on CDKN1A (Hsa)

Further genes annotated to more specific terms (3):
- msh2 (mutS homolog 2)
- fhit (fragile histidine triad)
- mlh1 (mutL homolog 1)

Identifier: DOID:5759
Synonyms: sebaceous gland neoplasms; sebaceous neoplasm
Parent terms: is a skin benign neoplasm; is a sebaceous gland disease
Child terms with annotated genes: Muir-Torre syndrome (3)
